Relations of Homo sapiens S100A11 in curated interaction databases, through Pathway Commons

S100A11 interacts with ACTB (HPRD) [PMID 14623863]; AGO2 (BioGRID) [PMID 19167051]; AGR2 (BioGRID) [PMID 30575818]; ALDH7A1 (BioGRID) [PMID 35831314]; ANXA1 (BIND/BioGRID/HPRD) [PMID 8557678, 10673436, 12645011, 17932043]; ATF2 (IntAct/BioGRID) [PMID 22304920]; ATP6V1A (IntAct) [PMID 21674799]; ATP6V1B1 (BioGRID) [PMID 21674799]; AURKA (BioGRID) [PMID 32989298]; BAP1 (BioGRID) [PMID 35446349]; BCAR1 (BioGRID) [PMID 33001583]; BMI1 (IntAct) [PMID 34316702]; BRD4 (BioGRID) [PMID 32416067]; BUB1B (IntAct/BioGRID) [PMID 32707033]; CCNF (BioGRID) [PMID 33729478]; CCR1 (BioGRID) [PMID 33961781]; CDH1 (BioGRID) [PMID 25468996]; CEP20 (BioGRID) [PMID 28765046]; CFTR (IntAct) [PMID 29924966]; E2F6 (IntAct/BioGRID) [PMID 27705803]; EGFR (IntAct) [PMID 15657067]; EMC1 (BioGRID) [PMID 27342126]; EPB41 (IntAct) [PMID 17353931]; ERBB2 (IntAct/BioGRID) [PMID 31980649]; ERBB4 (BioGRID) [PMID 31980649].
S100A11 interacts with ESR2 (BioGRID) [PMID 29509190]; EZH2 (BioGRID) [PMID 36517590]; GABARAPL1 (IntAct) [PMID 20562859]; GPC1 (BioGRID) [PMID 27576135]; HAGH (BioGRID) [PMID 35831314]; HDLBP (BioGRID) [PMID 22939629]; HLA-B (IntAct) [PMID 17353931]; HSPA1A (BioGRID) [PMID 32687490]; HSPA1B (BioGRID) [PMID 32687490]; HSPA7 (BioGRID) [PMID 32687490]; HSPA8 (BioGRID) [PMID 32687490]; IDI1 (BioGRID) [PMID 35831314]; IGBP1 (BioGRID) [PMID 22939629]; MCM2 (BioGRID) [PMID 25963833]; MIF (BioGRID) [PMID 35831314]; MOV10 (BioGRID) [PMID 22658674]; MYC (BioGRID) [PMID 35013218, 36424410]; MYH9 (IntAct) [PMID 31837246]; NCL (BioGRID/HPRD) [PMID 14623863]; NEK8 (IntAct/BioGRID) [PMID 32707033]; NHLRC2 (BioGRID) [PMID 31594818]; NIT2 (BioGRID) [PMID 35831314]; NME2 (BioGRID) [PMID 35831314]; NPM1 (BioGRID) [PMID 23402259]; NTAQ1 (IntAct/BioGRID) [PMID 32296183].
S100A11 interacts with NXF1 (BioGRID) [PMID 22658674]; OPTN (BioGRID) [PMID 33545068]; PCDH7 (BioGRID) [PMID 36762613]; PEBP1 (BioGRID) [PMID 35831314]; PLA2G4A (BioGRID) [PMID 17932043]; PLP2 (BioGRID) [PMID 22939629]; RARA (BioGRID) [PMID 23402259]; RIN3 (IntAct/BioGRID) [PMID 32552912]; RNF11 (BioGRID) [PMID 31985874]; RPA3 (IntAct/BioGRID) [PMID 24981860]; S100A6 (IntAct) [PMID 10913138]; S100B (BIND/IntAct/BioGRID/HPRD) [PMID 10913138]; SAR1B (BioGRID) [PMID 35271311]; SEC14L2 (BioGRID) [PMID 35831314]; SHMT2 (BioGRID) [PMID 22658674]; SLC8A1 (IntAct) [PMID 31837246]; SOD1 (IntAct/BioGRID) [PMID 29128334]; STAM (BioGRID) [PMID 22939629]; TACC1 (BioGRID) [PMID 22939629]; TEX14 (IntAct/BioGRID) [PMID 32707033]; TNF (IntAct/BioGRID) [PMID 36555597]; TNIP2 (BioGRID) [PMID 27609421]; TP53 (IntAct) [PMID 31837246]; TPI1 (BioGRID) [PMID 35831314]; TRAF6 (IntAct) [PMID 17353931].
S100A11 interacts with TRIM37 (BioGRID) [PMID 33194618]; TRIM67 (BioGRID) [PMID 36215168]; TRPM4 (IntAct) [PMID 31837246]; UBE2F (BioGRID) [PMID 22939629]; VEZT (BioGRID) [PMID 33961781]; VHL (IntAct) [PMID 17353931]; ZRANB1 (BioGRID) [PMID 35944360].